GO term: cellular homeostasis
Species: Macaca mulatta
Database: Gene Ontology annotations
Description: Any process involved in the maintenance of an internal steady state at the level of the cell.
Identifier: GO:0019725
Parent terms: is a homeostatic process
Child terms with annotated genes: cell volume homeostasis (22); ubiquitin recycling (8); cell redox homeostasis (56); muscle cell cellular homeostasis (7); intracellular chemical homeostasis (396); neuron cellular homeostasis (29)
Aspect: biological process
Further genes annotated only to more specific terms: 487
Evidence codes: IEA electronic annotation

Genes annotated directly: involved in, IEA (9):
- A0A1D5RDJ5
- CCR2 (C-C motif chemokine receptor 2)
- F7FDU7
- IL2RG (interleukin 2 receptor subunit gamma)
- IL7R (interleukin 7 receptor)
- RHOT1 (ras homolog family member T1)
- RHOT2 (ras homolog family member T2)
- TRIM32 (tripartite motif containing 32)
- TXN (thioredoxin)
